Organism: Rattus norvegicus
Source: Gene Ontology annotations
Aspect: biological process
Evidence codes: IBA biological aspect of ancestor; IDA direct assay; IEA electronic annotation; IMP mutant phenotype; ISO sequence orthology; ISS sequence or structural similarity; TAS traceable author statement

Genes annotated directly (12):
- Abca1 (ATP binding cassette subfamily A member 1): involved in, IDA PMID:12909583; TAS PMID:12909583; IEA
- Abca3 (ATP binding cassette subfamily A member 3): involved in, ISS; IEA; ISO
- Abcg8 (ATP binding cassette subfamily G member 8): acts upstream of or within, ISO
- Apoa1 (apolipoprotein A1): involved in, IDA PMID:11773045
- Pctp (phosphatidylcholine transfer protein): involved in, TAS PMID:10415339; ISS; IEA; ISO
- Pitpna (phosphatidylinositol transfer protein, alpha): involved in, IMP PMID:11478882; IDA PMID:12641450; IDA (has input phosphatidylinositol; has input phosphatidylcholine) PMID:16274224; IEA; 1 more
- Pitpnb (phosphatidylinositol transfer protein, beta): involved in, IDA (has input phosphatidylinositol; has input phosphatidylcholine) PMID:16274224; IEA; ISO
- Plscr1: involved in, TAS PMID:11259432
- Pltp: involved in, IBA; IEA; ISO
- Prelid3a (PRELI domain containing 3A): involved in, IBA; IEA; ISO
- Prelid3b (PRELI domain containing 3B): involved in, IBA
- Tnfaip8l3 (TNF alpha induced protein 8 like 3): involved in, IBA; ISO

Genes annotated directly: involved in, IEA (22):
Abca4, Atp10a, Atp10b, Atp10d, Atp11a, Atp11b, Atp11c, Atp8a1, Atp8a2, Atp8b1, Atp8b2, Atp8b3, Atp8b4, Atp9a, Atp9b, Esyt1, Pitpnm2, Pitpnm3, Tmem63b, Vps13a, Vps13c, Vps13d

Genes annotated directly: involved in, IEA; ISO (9):
Osbpl5, Triap1, Osbpl2, Mttp, Osbp, Atp8b5, Osbpl8, Pitpnc1, Pitpnm1

Genes annotated directly: involved in, ISO (4):
- Scarb1 (scavenger receptor class B, member 1)
- Vapa (VAMP associated protein A)
- Ldlr (low density lipoprotein receptor)
- Scp2 (sterol carrier protein 2)

Further genes annotated to more specific terms (68):
- Apoc3 (apolipoprotein C3)
- Cdc50a (cell division cycle 50 P4-ATPase accessory subunit A)
- Serinc3 (serine incorporator 3)
- Gltp (glycolipid transfer protein)
- Apoa2 (apolipoprotein A2)
- Clptm1l (CLPTM1-like)
- Ano4 (anoctamin 4)
- Slc66a2 (solute carrier family 66 member 2)
- Apoe (apolipoprotein E)
- Pla2g10 (phospholipase A2, group X)
- Plscr2
- Syt1 (synaptotagmin 1)
- Serinc5 (serine incorporator 5)
- Abcb1b (ATP-binding cassette, sub-family B member 1B)
- Xkr8 (XK related 8)
- Apoc2 (apolipoprotein C2)
- Abcb4 (ATP binding cassette subfamily B member 4)
- Cptp (ceramide-1-phosphate transfer protein)
- Serinc2 (serine incorporator 2)
- Ano9 (anoctamin 9)
- Vat1
- Apoc1 (apolipoprotein C1)
- Abcc1 (ATP binding cassette subfamily C member 1)
- Plscr3
- Stxbp1 (syntaxin binding protein 1)
- Abca12 (ATP binding cassette subfamily A member 12)
- Xkr6 (XK related 6)
- Scarb2 (scavenger receptor class B, member 2)
- Plekha8 (pleckstrin homology domain containing A8)
- Trpc5 (transient receptor potential cation channel, subfamily C, member 5)
- Abcg1 (ATP binding cassette subfamily G member 1)
- Osbpl6 (oxysterol binding protein-like 6)
- Slc4a1 (solute carrier family 4 member 1 (Diego blood group))
- Apoa5 (apolipoprotein A5)
- Gltpd2 (glycolipid transfer protein domain containing 2)
- Abcb1a (ATP binding cassette subfamily B member 1A)
- Kcnn4 (potassium calcium-activated channel subfamily N member 4)
- Atg9a (autophagy related 9A)
- Tmem41b (transmembrane protein 41B)
- Stard7 (StAR-related lipid transfer domain containing 7)
- Osbpl9 (oxysterol binding protein-like 9)
- Xkr7 (XK related 7)
- Rab11fip3 (RAB11 family interacting protein 3)
- Plscr5
- Cdc50b (cell division cycle 50 P4-ATPase accessory subunit B)
- Atg9b (autophagy related 9B)
- Ano6 (anoctamin 6)
- Mfsd2a (MFSD2 lysolipid transporter A, lysophospholipid)
- Xkr4 (XK related 4)
- Osbpl10 (oxysterol binding protein-like 10)
- Tmem30c (transmembrane protein 30C)
- Abca7 (ATP binding cassette subfamily A member 7)
- Vdac2 (voltage-dependent anion channel 2)
- Etnppl (ethanolamine-phosphate phospho-lyase)
- Vapb (VAMP associated protein B and C)
- Ano3 (anoctamin 3)
- Ano7 (anoctamin 7)
- Plscr4
- Ano5 (anoctamin 5)
- ENSRNOG00000064148
- Nme4 (NME/NM23 nucleoside diphosphate kinase 4)
- Vmp1 (vacuole membrane protein 1)
- Apoa4 (apolipoprotein A4)
- Plscr1l1
- Spns1 (SPNS lysolipid transporter 1, lysophospholipid)
- P2rx7 (purinergic receptor P2X 7)
- Osbpl11 (oxysterol binding protein-like 11)
- Xkr9 (XK related 9)

GO term: phospholipid transport
The directed movement of phospholipids into, out of or within a cell, or between cells, by means of some agent such as a transporter or pore. Phospholipids are any lipids containing phosphoric acid as a mono- or diester.
Identifier: GO:0015914
Parent terms: is a lipid transport; is a organophosphate ester transport
Child terms with annotated genes: phospholipid transfer to membrane (8); aminophospholipid transport (8); phospholipid efflux (14); phospholipid translocation (58); lysophospholipid transport (3); intermembrane phospholipid transfer (9); ceramide 1-phosphate transport (6)
